Gene set: slc2a4
Organism: Homo sapiens
Source: Harmonizome dataset GeneRIF Biological Term Annotations
Set type: biological term
Association: gene-biological term associations from literature-supported statements describing functions of genes
Measurement: association by literature curation
solute carrier family 2 (facilitated glucose transporter), member 4. This gene is a member of the solute carrier family 2 (facilitated glucose transporter) family and encodes a protein that functions as an insulin-regulated facilitative glucose transporter. In the absence of insulin, this integral membrane protein is sequestered within the cells of muscle and adipose tissue. Within minutes of insulin stimulation, the protein moves to the cell surface and begins to transport glucose across the cell membrane. Mutations in this gene have been associated with noninsulin-dependent diabetes mellitus (NIDDM). [provided by RefSeq, Jul 2008] (NCBI Entrez Gene Database, 6517)

Genes (4):
- FOXO1 (forkhead box O1)
- SLC2A1 (solute carrier family 2 member 1)
- SLC2A4 (solute carrier family 2 member 4)
- PPARG (peroxisome proliferator activated receptor gamma)
